# Cotinine

Organism: Homo sapiens
Source: Enrichr library PhenGenI Association 2021
Set type: genes mapped to variants associated with a trait
Resource: https://www.ncbi.nlm.nih.gov/gap/phegeni

Genes (19):
AKR1B1P3 ATP5F1AP4 C11orf58 CERS3 CHCHD4P2 FAM107B IGFBP7-AS1 LINC00644 LINC00923 LYPD3 MIR1269A RPL35P5 RPL36P14 RPL6P10 RPS26P24 SKP1P1 SPATA8 TEX101 UGT2B10
